Transcription factor: TCF7L1 (transcription factor 7 like 1)
Species: Homo sapiens
Database: TransmiR v3, ChIP-seq

Level 1: binding at a predicted promoter (21):
hsa-mir-10396a, hsa-mir-12136, hsa-mir-124-2, hsa-mir-132, hsa-mir-193a, hsa-mir-3529, hsa-mir-3648-2, hsa-mir-3680-2, hsa-mir-371a, hsa-mir-372, hsa-mir-373, hsa-mir-3942, hsa-mir-3976, hsa-mir-4429, hsa-mir-4460, hsa-mir-4726, hsa-mir-4734, hsa-mir-6728, hsa-mir-6775, hsa-mir-7107, hsa-mir-7978

Level 2: binding at a promoter supported by high-throughput data (8):
hsa-mir-4485 hsa-mir-302c hsa-mir-302a hsa-mir-3119-2 hsa-mir-302d hsa-mir-302b hsa-mir-367 hsa-mir-6827
